# abnormal phrenic nerve morphology

Organism: Mus musculus
Source: Mouse Genome Informatics, Mammalian Phenotype annotations of single-gene genotypes

any structural anomaly of motor, sensory and sympathetic neuron axons that project to the diaphragm and other tissues

Genes whose perturbation gives this phenotype (19):
- Bax (BCL2-associated X protein): Bax<tm1Sjk>/Bax<tm1Sjk> PMID:12441053
- Cacna1s (calcium channel, voltage-dependent, L type, alpha 1S subunit): Cacna1s<mdg>/Cacna1s<mdg> PMID:6692972
- Chat (choline O-acetyltransferase): Chat<tm1.1Jrs>/Chat<tm1.1Jrs> PMID:12441053
- Chrng (cholinergic receptor, nicotinic, gamma polypeptide): Chrng<tm1(Chrne)Mknn>/Chrng<tm1(Chrne)Mknn> PMID:15905852
- Clip3 (CAP-GLY domain containing linker protein 3): Clip3<tm1.1Ics>/Clip3<tm1.1Ics> PMID:23482493
- Ecel1 (endothelin converting enzyme-like 1): Ecel1<tm1Hiki>/Ecel1<tm1Hiki> PMID:20484637
- Ednrb (endothelin receptor type B): Ednrb<s-1Acrg>/Ednrb<s-9ThW> PMID:14729956; Ednrb<s-15DttMb>/Ednrb<s-15DttMb> PMID:14729956
- Erbb2 (erb-b2 receptor tyrosine kinase 2): Erbb2<tm4(Erbb2)Mul>/Erbb2<tm1Haus> PMID:15496447; Erbb2<tm6(Erbb2)Mul>/Erbb2<tm1Haus> PMID:15496447; Erbb2<tm7(Erbb2)Mul>/Erbb2<tm1Haus> PMID:15496447
- Lrp4 (low density lipoprotein receptor-related protein 4): Lrp4<mitt>/Lrp4<mitt> PMID:17119023; Lrp4<mte>/Lrp4<mte> PMID:17119023
- Mycbp2 (MYC binding protein 2, E3 ubiquitin protein ligase): Mycbp2<tm1.1Adia>/Mycbp2<tm1.1Adia> PMID:17901218
- Nrg1 (neuregulin 1): Nrg1<tm1Lwr>/Nrg1<tm1Lwr> PMID:10707974
- Pou3f1 (POU domain, class 3, transcription factor 1): Pou3f1<tm1Rsd>/Pou3f1<tm1Rsd> PMID:8698235
- Rhot1 (ras homolog family member T1): Rhot1<tm1.2Jmsu>/Rhot1<tm1.2Jmsu> PMID:25136135
- Scarb2 (scavenger receptor class B, member 2): Scarb2<tm1Psa>/Scarb2<tm1Psa> PMID:12620969
- Slc5a3 (solute carrier family 5 (inositol transporters), member 3): Slc5a3<tm1Skc>/Slc5a3<tm1Skc> PMID:16174787
- Stmn2 (stathmin-like 2): Stmn2<em1Jmi>/Stmn2<em1Jmi> PMID:35767949
- Tbce (tubulin-specific chaperone E): Tbce<pmn>/Tbce<pmn> PMID:1641039
- Unc5c (unc-5 netrin receptor C): Unc5c<rcmTg(Ucp)1.23Kz>/Unc5c<rcmTg(Ucp)1.23Kz> PMID:16723533
- Vegfa (vascular endothelial growth factor A): Vegfa<tm2Pec>/Vegfa<tm2Pec> PMID:11381259

Further genes annotated to more specific terms (6):
- Lmnb1 (lamin B1)
- Srrm4 (serine/arginine repetitive matrix 4)
- Clp1 (CLP1, cleavage and polyadenylation factor I subunit)
- Cpeb4 (cytoplasmic polyadenylation element binding protein 4)
- Stac3 (SH3 and cysteine rich domain 3)
- Musk (muscle, skeletal, receptor tyrosine kinase)

Identifier: MP:0001078
Parent terms: is a abnormal spinal nerve morphology
Child terms with annotated genes: absent phrenic nerve (1); defasiculated phrenic nerve (3); abnormal phrenic nerve innervation pattern (11)
